lipid droplet
Candida albicans SC5314, Gene Ontology annotations

An intracellular non-membrane-bounded organelle comprising a matrix of coalesced lipids surrounded by a phospholipid monolayer. May include associated proteins.

Identifier: GO:0005811
Synonyms: adiposome; lipid body; lipid particle
Parent terms: is a intracellular membraneless organelle
Aspect: cellular component
Evidence codes: IBA biological aspect of ancestor; IEA electronic annotation

Genes annotated directly (1):
- CAALFM_C201920CA (uncharacterized protein): located in, IEA

Genes annotated directly: is active in, IBA (14):
- AYR1 (acylglycerone-phosphate reductase)
- AYR2 (Ayr2p)
- CAALFM_C204830WA (uncharacterized protein)
- CAALFM_C300160CA (uncharacterized protein)
- CAALFM_C304350CA (uncharacterized protein)
- CAALFM_C402170CA (putative hydrolase)
- CAALFM_CR03540WA (uncharacterized protein)
- CAALFM_CR08380CA (uncharacterized protein)
- ERG27 (3-keto-steroid reductase)
- ERG7 (lanosterol synthase)
- FAA4 (long-chain fatty acid-CoA ligase)
- FAT1 (long-chain fatty acid transporter)
- RER2 (ditrans,polycis-polyprenyl diphosphate synthase)
- SRT1 (ditrans,polycis-polyprenyl diphosphate synthase)
